Seckel syndrome 8
Rattus norvegicus, Alliance of Genome Resources disease annotations

A Seckel syndrome that has material basis in homozygous mutation in the DNA2 gene on chromosome 10q21.

Identifier: DOID:0070009
Synonyms: SCKL8; Seckel syndrome type 8
Parent terms: is a Seckel syndrome
Evidence codes: IEA electronic annotation

Associated genes (1):
- Dna2 (DNA replication helicase/nuclease 2): implicated via orthology, IEA based on DNA2 (Hsa), DNA2 (Sce)
